Gene set: GOLPH3L
Species: Homo sapiens
Database: Enrichr library BioPlex 2017
Set type: proteins that physically interact with the named protein or belong to its complex
Resource: http://bioplex.hms.harvard.edu/

Genes (12):
- ENTPD7 (ectonucleoside triphosphate diphosphohydrolase 7)
- GLB1L2 (galactosidase beta 1 like 2)
- DIPK2A (divergent protein kinase domain 2A)
- CHST6 (carbohydrate sulfotransferase 6)
- TNFRSF8 (TNF receptor superfamily member 8)
- PNKD (PNKD metallo-beta-lactamase domain containing)
- SLC39A5 (solute carrier family 39 member 5)
- GPRC5C (G protein-coupled receptor class C group 5 member C)
- RWDD2B (RWD domain containing 2B)
- S1PR1 (sphingosine-1-phosphate receptor 1)
- P2RX1 (purinergic receptor P2X 1)
- C5AR2 (complement C5a receptor 2)
